GO term: cinnamic acid ester metabolic process
Species: Arabidopsis thaliana
Database: Gene Ontology annotations
Description: The chemical reactions and pathways involving ester derivatives of cinnamic acid, phenylpropenoic acid.
Identifier: GO:0009801
Synonyms: cinnamic acid ester metabolism
Parent terms: is a phenylpropanoid metabolic process; is a olefinic compound metabolic process
Child terms with annotated genes: cinnamic acid ester biosynthetic process (1)
Aspect: biological process
Evidence codes: IMP mutant phenotype

Genes annotated directly (1):
- UGT84A2 (UDP-Glycosyltransferase superfamily protein): acts upstream of or within, IMP PMID:11779811

Further genes annotated to more specific terms (1):
- FACT (HXXXD-type acyl-transferase family protein)
